GO term: positive regulation of chromosome segregation
Species: Canis lupus familiaris
Database: Gene Ontology annotations
Description: Any process that activates or increases the frequency, rate or extent of chromosome segregation, the process in which genetic material, in the form of chromosomes, is organized and then physically separated and apportioned to two or more sets.
Identifier: GO:0051984
Synonyms: up regulation of chromosome segregation; up-regulation of chromosome segregation; upregulation of chromosome segregation
Parent terms: is a regulation of chromosome segregation; is a positive regulation of cell cycle process
Regulates: positively regulates chromosome segregation
Child terms with annotated genes: positive regulation of attachment of spindle microtubules to kinetochore (1); positive regulation of mitotic sister chromatid segregation (4)
Aspect: biological process
Evidence codes: IEA electronic annotation

Genes annotated directly (3):
- RAD18 (RAD18 E3 ubiquitin protein ligase): involved in, IEA
- SMC2 (structural maintenance of chromosomes 2): involved in, IEA
- NUMA1 (nuclear mitotic apparatus protein 1): involved in, IEA

Further genes annotated to more specific terms (4):
CDK1, MAD2L1BP, RCC2, SKA3
